ossification involved in bone remodeling
Rattus norvegicus, Gene Ontology annotations

The formation or growth of bone or of a bony substance, or the conversion of fibrous tissue or of cartilage into bone, involved in response to injury or other physical, physiological or environmental stress stimuli.

Identifier: GO:0043932
Synonyms: ossification involved in bone remodelling
Parent terms: is a ossification; part of bone remodeling
Aspect: biological process
Evidence codes: IEP expression pattern; ISO sequence orthology; ISS sequence or structural similarity

Genes annotated directly (3):
- Gdf5 (growth differentiation factor 5): involved in, IEP PMID:10404008
- Cthrc1 (collagen triple helix repeat containing 1): acts upstream of or within, ISO
- Ptn (pleiotrophin): involved in, ISS; ISO
